# HP_SENSORY_SEEKING

Organism: Homo sapiens
Source: MSigDB 2026.2.Hs, Human Phenotype Ontology

Sensory seeking. Unusual interest in sensory aspects of the environment. [PMID:29112858]

Members (51):
ATP10A, GDF6, LCA5, RDH12, CRX, USP45, TREM2, MAPT, TAF4, IQCB1, CABP4, PCYT1A, TULP1, TUBB4B, PSEN1, PRPH2, KCNJ13, RAI1, IFT140, ALMS1, GRN, IKZF2, IMPDH1, SHANK3, SPATA7,
MYT1L, LRAT, CEP290, UBE3A, RFX7, SNRPN, MSL2, VCP, CRB1, CHMP2B, RPE65, RD3, PRKAR1B, CRLS1, KDM6B, KLHL20, PRNP, TMEM106B, DCTN1, OTX2, NMNAT1, SQSTM1, GUCY2D, RPGRIP1, AIPL1,
RNU4-2

Exact source: HP:4000079
